Organism: Mus musculus
Source: miEAA, GO Annotations indirect mature

microRNAs (110):
mmu-let-7b-5p, mmu-miR-1187, mmu-miR-1190, mmu-miR-1192, mmu-miR-1195, mmu-miR-1198-5p, mmu-miR-1199-5p, mmu-miR-124-3p, mmu-miR-133a-3p, mmu-miR-134-5p, mmu-miR-136-5p, mmu-miR-139-5p, mmu-miR-142a-3p, mmu-miR-146a-5p, mmu-miR-146b-5p, mmu-miR-148a-3p, mmu-miR-148b-3p, mmu-miR-149-5p, mmu-miR-152-3p, mmu-miR-155-5p, mmu-miR-15a-5p, mmu-miR-15b-5p, mmu-miR-16-5p, mmu-miR-17-5p, mmu-miR-181a-5p,
mmu-miR-1894-3p, mmu-miR-1894-5p, mmu-miR-1906, mmu-miR-1907, mmu-miR-1946a, mmu-miR-1946b, mmu-miR-195a-5p, mmu-miR-1960, mmu-miR-1968-5p, mmu-miR-214-3p, mmu-miR-23a-3p, mmu-miR-23b-3p, mmu-miR-24-3p, mmu-miR-26a-5p, mmu-miR-297a-5p, mmu-miR-297b-5p, mmu-miR-297c-5p, mmu-miR-301b-3p, mmu-miR-3063-3p, mmu-miR-3065-5p, mmu-miR-3078-5p, mmu-miR-3082-5p, mmu-miR-3089-5p, mmu-miR-3092-3p, mmu-miR-30e-5p,
mmu-miR-31-5p, mmu-miR-3104-3p, mmu-miR-322-5p, mmu-miR-324-3p, mmu-miR-329-3p, mmu-miR-340-5p, mmu-miR-342-3p, mmu-miR-343, mmu-miR-344g-5p, mmu-miR-3473c, mmu-miR-34a-5p, mmu-miR-34b-5p, mmu-miR-34c-5p, mmu-miR-362-3p, mmu-miR-362-5p, mmu-miR-377-3p, mmu-miR-380-3p, mmu-miR-449a-5p, mmu-miR-449b, mmu-miR-449c-5p, mmu-miR-452-3p, mmu-miR-466a-5p, mmu-miR-466d-5p, mmu-miR-466e-5p, mmu-miR-466f-3p,
mmu-miR-466h-3p, mmu-miR-466i-3p, mmu-miR-466i-5p, mmu-miR-466k, mmu-miR-466l-3p, mmu-miR-466l-5p, mmu-miR-466p-5p, mmu-miR-495-3p, mmu-miR-497a-5p, mmu-miR-511-3p, mmu-miR-5122, mmu-miR-5123, mmu-miR-5135, mmu-miR-541-5p, mmu-miR-546, mmu-miR-665-3p, mmu-miR-669a-5p, mmu-miR-669f-5p, mmu-miR-669l-5p, mmu-miR-669p-5p, mmu-miR-677-5p, mmu-miR-692, mmu-miR-700-3p, mmu-miR-709, mmu-miR-742-3p,
mmu-miR-743a-3p, mmu-miR-743b-3p, mmu-miR-759, mmu-miR-761, mmu-miR-764-5p, mmu-miR-7b-5p, mmu-miR-804, mmu-miR-876-5p, mmu-miR-883a-5p, mmu-miR-9-5p

microRNA set: negative chemotaxis (GO:0050919)
